# protein O-acetylglucosaminyltransferase activity

Organism: Xenopus tropicalis
Source: Gene Ontology annotations
Aspect: molecular function
Evidence codes: IBA biological aspect of ancestor; IEA electronic annotation; ISS sequence or structural similarity

Catalysis of the reaction: UDP-N-acetyl-D-glucosamine + [protein]-L-serine = UDP + [protein]-3-O-(N-acetyl-D-glucosaminyl)-L-serine, or UDP-N-acetyl-D-glucosamine + [protein]-L-threonine = UDP + [protein]-3-O-(N-acetyl-D-glucosaminyl)-L-threonine.

Genes annotated directly (3):
- eogt (EGF domain-specific O-linked N-acetylglucosamine (GlcNAc) transferase): enables, IEA; ISS; IBA
- ogt (O-linked N-acetylglucosamine (GlcNAc) transferase): enables, IEA
- pomgnt2 (protein O-linked mannose N-acetylglucosaminyltransferase 2 (beta 1,4-)): enables, IBA

Identifier: GO:0097363
Synonyms: O-GlcNAc transferase; O-linked N-acetylglucosaminyltransferase; OGTase; protein O-GlcNAc transferase activity; UDP-N-acetyl-D-glucosamine:protein-O-beta-N-acetyl-D-glucosaminyl transferase
Parent terms: is a acetylglucosaminyltransferase activity; is a catalytic activity, acting on a protein
